Organism: Xenopus laevis
Source: Gene Ontology annotations
Aspect: biological process
Evidence codes: IEA electronic annotation; ISS sequence or structural similarity

Genes annotated directly (2):
- atg3.S: acts upstream of or within, ISS; IEA
- becn1.L: acts upstream of or within, IEA; ISS

Genes annotated directly: acts upstream of or within, IEA (25):
- gba1.L (glucosylceramidase beta 1 L homeolog)
- uvrag.S (UV radiation resistance associated S homeolog)
- ulk2.L
- atg101.L
- atg2b.S
- atg9a.S
- atg2b.L
- atg14.L
- atg9a.L
- atg5.L
- atg13.L
- ulk1.L
- atg12.S
- map1lc3c.L (microtubule associated protein 1 light chain 3 gamma L homeolog)
- ulk1.S
- atg101.S
- atg9b.L
- ulk3.L (unc-51 like kinase 3 L homeolog)
- bcas3.L (breast carcinoma amplified sequence 3 L homeolog)
- uvrag.L (UV radiation resistance associated L homeolog)
- atg2a.L
- nrbf2.L (nuclear receptor binding factor 2 L homeolog)
- nrbf2.S (nuclear receptor binding factor 2 S homeolog)
- atg13.S
- ambra1.S

Genes annotated directly: acts upstream of or within, ISS (5):
vcp.S atg4a.L atg4b.L atg4d.L atg4c.S

Further genes annotated to more specific terms (39):
acbd5.L, atg16l1.L, atg16l1.S, atp13a2.L, cisd2.L, cisd2.S, fundc1.S, nipsnap1.L, nipsnap1.S, nipsnap2.L, nipsnap2.S, nipsnap3a.L, nipsnap3a.S, pex2.L, pex5.S, pik3c3.L, pik3r4.L, pik3r4.S, plaa.S, rb1cc1.L, rb1cc1.S, retreg1.L, retreg1.S, retreg3.L, retreg3.S,
rimoc1.L, spart.L, tmem41b.L, uba5.S, ufm1.L, vps25.L, vps37b.L, vps37b.S, wdr45.S, wdr45b.S, wipi1.L, wipi1.S, wipi2.L, yod1.L

GO term: autophagy
The cellular catabolic process in which cells digest cellular materials, such as organelles and other macromolecular constituents, or non-self materials such as intracellular pathogens. Autophagy serves to provide essential nutrients under conditions of cellular stress; or can remodel intracellular structures during cell differentiation.
Identifier: GO:0006914
Parent terms: is a catabolic process; is a process utilizing autophagic mechanism
Child terms with annotated genes: autophagy of mitochondrion (12); macroautophagy (45); microautophagy (1); autophagy of peroxisome (3)
